Organism: Gallus gallus
Source: Gene Ontology annotations
Aspect: biological process
Evidence codes: IEA electronic annotation; ISS sequence or structural similarity

Genes annotated directly (1):
- ATOH7 (atonal bHLH transcription factor 7): involved in, ISS; IEA

GO term: positive regulation of retinal ganglion cell axon guidance
Any process that activates or increases the frequency, rate or extent of retinal ganglion cell axon guidance.
Identifier: GO:1902336
Synonyms: positive regulation of retinal ganglion cell axon pathfinding; up regulation of retinal ganglion cell axon guidance; up regulation of retinal ganglion cell axon pathfinding; up-regulation of retinal ganglion cell axon guidance; up-regulation of retinal ganglion cell axon pathfinding; upregulation of retinal ganglion cell axon guidance
Parent terms: is a regulation of retinal ganglion cell axon guidance; is a positive regulation of axon guidance
Regulates: positively regulates retinal ganglion cell axon guidance
